Organism: Homo sapiens
Source: ChEA3 tissue library, all tissues
Content: genes co-expressed with the factor in samples of this tissue

Co-expressed genes (300):
OR7E33P, COX17P1, MPHOSPH8, ARHGEF28, RPS27P29, TPT1P7, LINC02881, AC113404.1, RPS4XP23, RPS4XP7, FANCA, CYB5D2, PEBP1P2, ATP10A, RPL23AP3, RP11-302I18.1, DNASE2, FBXW5, RP11-349N19.2, RPL23AP34, FAM219A, RPL23AP43, GRHPR, MED26, ZFC3H1,
RPS4XP1, RP11-761N21.2, RP11-108M9.5, TIMM9, CIRBP, RPL27AP, RPL23AP74, LCP2, TINF2, TAOK3, VPS37B, RP11-402J6.3, TMEM105, MDS2, SNX11, TAF3, RPL23AP65, RP11-343H5.4, BCORP1, YES1P1, AC005154.7, CIMIP5, RPS4XP11, GALM, STX10,
NCR1, AC006445.6, SLC60A1, SMYD2, ADGRE5, CD247, UQCC5, VENTXP4, OR7E38P, WDR1, SLA, ISY1, CASP10, SH2B1, SLC52A1, MED1, CS, SMAGP, CTCF, RP11-25I15.1, PACS1, SYTL3, CCN6, MED22, MPC1,
SNX6, FAM78A, SIGLEC8, IRF3, ZNF716, KMT2B, NAPA, H3P36, NMT1, RP11-564A8.4, KLRK1, PITPNA, SMARCAL1, CD96, RP11-290O12.1, ATP5PO, ZNF175, CARD11, RAB11FIP4, BST1, DAPL1, SCAND1, CERK, GPSM3, FTH1P8,
RPL23AP42, ERFE, PPP1R18, GPBP1L1, PSMB9, KDM2A, RBM33, XYLT1, LFNG, RASSF9, INSIG2, C10orf67, IL17RA, KLF13, ZNF597, CD7, NADK, TRABD, SMAP2, ZNF263, PDRG1, SYNE3, FCGR3A, RPL14P1, TPRG1L,
PLD1, HLA-B, RP11-627K11.1, CYBA, RXRA, RNF167, SLC7A7, GRK2, BCKDHA, CUTA, RP11-889L3.1, THEMIS2, RNPS1, NBEAL2, ADAP1, HMGN1P14, TMED10, SECTM1, RPL24P4, CYTIP, ACTR3, ZNF320, ARAP1, ATP2A3, LRP10,
RP11-408P14.1, CTDSP1, HLA-DOB, PLEKHM1P1, TRANK1, EFHD2, VASP, STAT6, SBNO2, PAGR1, RP11-253E3.1, ARHGAP27, TBC1D10B, TMC4, GAPVD1, PRKCD, TCIRG1, USF1, LSP1, RPL38, GNB5, HLA-A, EHBP1L1, VSIR, KLF2,
SH3BP1, CDK10, SF3B6, IL2RB, FBXW10, MARK2, DNM2, SEC23IP, TRAPPC14, BACC1, ADCY7, ALOX5AP, TWIST1, FKBP8, VPS4B, SELPLG, FMNL1, TYMP, ABTB1, NFAM1, GRK6, APOBR, WAS, PPAN, MYO1F,
HLA-C, PPP5C, MKNK2, FHIT, STXBP2, ZDHHC18, ARRB2, ADAM8, RARA, SPI1, CSK, ESRRA, NAAA, RPS6KA1, SUN2, RPS19BP1, UTP18, PGPEP1, GNB2, GIMAP4, ARHGAP45, FBRS, PARP10, GMIP, UBE3D,
TYK2, OGFR, MAP3K11, CCND3, PRF1, TNFRSF14, HLA-E, AP5B1, ZNF570, ABCA7, ABHD18, ZNF865, GNAI2, NUGGC, PPP1R37, ARHGEF1, ARHGAP30, ANXA11, TGFB1, LILRB3, LRRC25, ALOX5, CSF2RB, TMEM135, HCK,
FPR1, DUOX1, ELF4, R3HDM4, SLC19A3, CDPF1, ACADVL, LRCH4, CORO1A, ANAPC2, SLC12A9, TBX21, GAK, TEPSIN, RPL13P12, TMEM259, UPF1, CENATAC, FGR, RAC2, PLCB2, NCF1B, CEACAM3, MINK1, TMEM127,
IKZF1, CANT1, SIPA1, WDTC1, CLIC3, ARHGAP4, WDR81, TNRC6A, AMPD2, CXCR1, DGKQ, FURIN, CFP, MAP3K5, ARHGEF18, MMP25, NCF1, SAMD4B, CD4, MGAT1, TNFRSF10C, PNPLA6, PCNX3, NCF2, CCDC88B

Transcription factor: ZBTB7B (zinc finger and BTB domain containing 7B)
